Relations of Homo sapiens ASAP2 in MSigDB transcription factor motif sets, through Pathway Commons

ASAP2 has its expression controlled by HNF1A; LEF1; MAFG; NFE2L1.